Organism: Homo sapiens
Source: GenCC gene-disease validity submissions

Genes (1):
- DGAT2 (diacylglycerol O-acyltransferase 2): supportive (autosomal dominant, Orphanet) PMID:26786738

Disease: autosomal dominant charcot-marie-tooth disease type 2 due to DGAT2 mutation
Identifier: MONDO:0044625
